Gene set: Gastric adenocarcinoma and proximal polyposis of the stomach ORPHA:314022
Species: Homo sapiens
Database: Enrichr library Orphanet Augmented 2021
Set type: genes associated with a disease
Resource: http://www.orphadata.org/

Genes (101):
SACS, SNX13, ZNF292, SETD2, ARHGAP21, CDR1, DMXL1, REV3L, SPAG9, SECISBP2L, PIK3C2A, PCDH9, BPTF, TAOK1, USP34, AKAP6, BLTP1, HECTD4, MAGI2, TMOD2, MYO9A, SYNJ1, RUFY2, DOP1A, TRIM23,
DICER1, RB1CC1, LRRTM2, UBR3, NF1, BRAF, WDR47, HACE1, SHPRH, RAB11FIP2, UBR1, MYCBP2, CHD9, WDR7, AMER2, ZNF638, PJA2, TULP4, RAPGEF2, GRIK1, MBD5, TTC3, KMT2C, BRD10, AKAP9,
RSF1, CPLANE1, BDP1, ALMS1, TOGARAM1, ASH1L, AFF4, ZYG11B, MYO5A, KCNIP4, CLASP2, ERCC6L2, PCM1, CLASP1, MGA, VPS13C, MACF1, PHF3, HERC1, KIF1B, VPS13B, CEP350, MKLN1, BRWD1, KIDINS220,
GPR22, MTMR7, SCAPER, FRYL, CDKL5, TTBK2, APC, SCN1A, RIF1, ATRX, UBN2, CEP170, PREPL, AKAP11, ANKRD17, BIRC6, ANKRD26, DNM3, RALGAPA1, RUFY3, FER, BAZ2B, BOD1L1, PDS5B, TNKS,
KIF3A
